Organism: Homo sapiens
Source: Harmonizome dataset DISEASES Text-mining Gene-Disease Association Evidence Scores 2025
Set type: disease
Association: gene-disease associations from automated text-mining of biomedical literature
Measurement: association by text-mining

Genes (253):
CPA5, AIG1, PIK3CG, PIK3CB, PIK3CD, PIK3CA, IL17A, TNF, CABP5, MYO1C, IFNG, IL1B, FN1, COL1A2, LMLN, IL6, REG1B, CXCL8, COL1A1, CD4, IGLL5, ALB, COL3A1, MUC2, AKT1,
IL10, TLR2, COL5A2, COL4A1, IL4, PRAMEF18, GAPDH, TLR4, COL4A2, LTF, MYO1B, CD8A, TXN, ACE2, COL5A1, COL6A3, IGLL1, CRP, ERVW-1, IL1A, HSPA4, LAMA4, ERVFRD-1, ERV3-1, PXDN,
PXDNL, TGFB1, CTSL, PAPSS1, LEPR, LAMC1, STAT3, CASP3, PRKG1, MTOR, ACTB, VPS26A, IL18, LAMB3, CALR, HSP90AA1, METAP2, TPI1, IL2, ADCY10, CTSB, IL13, IL5, NUDT21, NFKB1,
CXCL1, HSP90AB1, TP53, CCL2, TBL1X, LUM, FMN1, TRDMT1, MIF, COL6A2, THBS2, REG1A, DRICH1, CHIT1, COL12A1, MMP9, GOLGA6L7, PTGS2, TMPRSS2, RNF24, LEP, CXCL2, THBS1, CNGB1, IFNB1,
ANXA5, ITGB2, ENDOU, SHANK3, REN, MYC, GPT, MPO, CLDN4, LMAN1L, STAT1, CTSS, FOS, CASP1, QTRT1, PSAPL1, TLR9, LAMC2, MYH14, EGFR, CD59, SERPINB3, CXCL10, ADCY4, CCL3,
IFNA1, PPP1CA, ATP4A, INS, PAPSS2, PTPN11, ATP12A, VAMP8, CHIA, FLNA, CPA1, LAMB1, CD1D, LAMA3, GNPDA1, ITGAM, HIF1A, RAB7B, BCL2, PIK3C3, GABARAPL2, COL10A1, CYP3A4, CABP1, RAB7A,
COLGALT1, NID2, JUN, CTRL, ICAM1, ZNF70, PPP3R1, SERPINB4, SRC, TLR7, C8A, MYB, CSF2, GABARAPL1, COL11A1, CALM3, VPS36, CD14, FLNB, ADH4, CYSTM1, MAD2L1, CLDN7, MMP1, MYD88,
COL5A3, GPKOW, FLNC, C3, CLDN1, COL8A1, CDK1, CTNNB1, LAMA1, ITGB4, FDX1, QTRT2, SOCS3, COL6A1, LAMA2, CCL20, CXCL3, MAPK3, OCLN, REG4, CYBB, CAP2, COL2A1, PI3, MS4A7,
GNPDA2, IL1R2, MMP3, PANK1, CCR5, GJB6, LY96, ARG2, FURIN, CXCR2, CCL4, MMP2, SH3GL3, CASP8, TJP2, CDH1, POSTN, ENPEP, TLN2, FGG, NLRP3, CYLC2, S100G, OXT, TAF13,
RAB5A, ACE, SCPEP1, INHBA, CNTNAP3B, VCL, PSAP, SERPINB1, MNDA, CYCS, AAK1, CCK, HKDC1, CALML3, CHMP6, CPSF6, CD274, CTRB1, TOP2A, IKBKG, COL14A1, NQO1, GIMAP2, ESR1, VPS25,
PLOD2, PPARG, EEF1A1

Set: Amebiasis
A parasitic protozoa infectious disease that involves infection caused by the amoeba Entamoeba histolytica. Amebic invasion of the intestinal lining causes dysentery, colitis or diarrhea. The infection can also spread through the blood to the liver and, rarely, to the lungs, brain or other organs. (Human Disease Ontology, DOID_9181)
